GOCC_T_UTP_COMPLEX
Homo sapiens, MSigDB 2026.2.Hs, GO cellular component

t-UTP complex

Exact source: GO:0034455

Members (6):
- WDR43 (WD repeat domain 43)
- HEATR1 (HEAT repeat containing 1)
- UTP4 (UTP4 small subunit processome component)
- WDR75 (WD repeat domain 75)
- UTP15 (UTP15 small subunit processome component)
- NOL11 (nucleolar protein 11)
